# GGCUACA

Organism: Mus musculus
Source: miEAA, miRBase Seed family mature

microRNAs (1):
- mmu-miR-187-5p
